CEBPE (CCAAT enhancer binding protein epsilon)
Homo sapiens, ChEA3 tissue library, pancreas

Content: genes co-expressed with the factor in samples of this tissue

Co-expressed genes (300):
NCF1C, ATP8B4, PF4V1, TRGJP1, TRGV3, CTSW, AC002366.3, GPR88, KLRC4, CTD-3092A11.3, OR2R1P, CD1C, H1-6, GLYATL1P1, E2F6P4, C11orf21, LY86, RUBCNL, CD40LG, CXCR1, RP11-75L1.2, OR7E36P, PADI6, GLRA4, ANKRD55,
BANK1, BTK, PRKCB, CXCR2, BTLA, SNX20, KRT36, CPA5, LCN8, RHAG, CYTL1, FCGR3B, MNDA, P2RY10, BPY2, BPY2B, BPY2C, EEF1E1-BLOC1S5, CTC-554D6.1, RP11-210L7.1, TASL, PPBPP2, DEFA1, NMNAT1P2, AC002486.3,
KIR2DL5B, CD5L, PLEK, SPANXN4, RP11-487E1.2, DEFA4, AC006116.13, TRAF3IP3, CTD-3105H18.5, MEFV, FAM30B, AC009506.2, BIN2, ZDHHC19, C1DP5, TRAV12-3, AC006987.6, RP11-206L10.17, RP11-432M8.12, PGBD4P1, PVALB, XXBAC-BCX360G3.2, XXBAC-BPG554J19.2, UQCRHP3, APLF,
MTND2P31, CMTM2, ADGRE1, RAB8A, RGS10, CD300LB, U91328.2, PPBPP1, RPS29P22, GAB3, KIF28P, OR6R1P, GNG8, PIK3R5, TRGV7, FCN2, ARHGAP25, RP11-432I13.5, FCN1, RRM2P3, GPSM3, AQP9, GAPT, FLI1, PIP4K2A,
NFE2, PADI4, MFAP3L, MEF2C, DOCK8, AL078584.1, C5orf67, DOCK2, AC013264.1, GCSAML, IRAG2, MPO, NLRC4, AL365273.1, RAB37, RP11-1180F24.1, PIK3CG, LGALS9DP, ARHGDIB, MBNL1, LST1, CXCR2P1, NAT8B, TAGAP, GFI1B,
BCL2A1, PF4, PRKCQ, TP53TG3E, CCL23, CYBB, CD226, CTC-512J14.5, MATK, AC018755.18, TCL1A, H2BC9, CCR1, TIPE2, TXLNB, LY6G6D, LYN, KCNA3, GNRHR, MPL, FYB1, HCLS1, RCSD1, SLA, CEACAM3,
RP11-578C11.2, LCP2, APOBEC3A, CD244, STON1-GTF2A1L, H2AC6, WIPF1, F13A1, H3C10, AVPR1A, GGTA1P, ANO2, CLEC1B, SIGLEC9, TRDJ3, RELL1, STX11, S100A8, NCKAP1L, CST7, STAP1, ARHGEF6, FGL2, GNGT2, SPTA1,
AC007386.3, FASLG, STK17B, KRTAP29-1, S100A12, GYPE, SCLT1, PTGES3P1, LGALS12, IGLL5, HCK, FCRL6, GP9, S100A9, TRGV5, RP11-632K20.7, BCL2L2-PABPN1, NCF1, NCR3, DAPP1, STK4, FPR2, IGHV1-18, MPEG1, RP11-44F14.1,
ARHGAP15, TRBV8-2, CCL5, RNASE6, PHOSPHO1, TNNC2, PTP4A2P2, JAML, RP11-529J17.3, CLEC9A, TRBV29-1, GPR65, LRRK2, IPCEF1, SPDYC, TPTE2P5, RP11-142C4.4, P2RY12, RP11-748H22.1, RP3-370M22.8, CD300LF, ICAM3, GPR55, CYTIP, SBSPON,
ACCSL, CR1, CLC, BCL2, NCF2, SEMA4D, SASH3, IGHJ2, ARL11, MORC1, RNASE3, STON2, H2BC7, RGS6, TYROBP, DNASE1L3, TNFSF8, GBP5, C12orf42, FUNDC2P2, ELOBP1, FOLR3, RASSF2, GP1BA, FCER1G,
ZEB2, FPR1, KLHDC1, CALHM6, RASGRP4, CTB-133G6.1, GIMAP7, NRGN, NDST3, DOK2, FAM187B2P, RIPOR2, LILRB2, AKAP19, CELF2, GRAP2, GMFG, H2BC15, RP11-322E11.6, PILRA, RP11-17M15.2, PSTPIP2, TIFAB, HNRNPA1P2, JAK2,
SP140, SLFN14, CETP, GOLGA5P1, SMAP2, MAX, APBB1IP, EVI2B, LCP1, MORC3, CD200R1, SCGB1C2, FLACC1, GIMAP8, RNY4P13, IKZF1, AC093642.5, SPX, LYL1, LIMS1, FRMD3, RP11-356C4.6, GIMAP4, IRF8, PTPRCAP
